mitochondrial RNA metabolic process
Homo sapiens, Harmonizome dataset GO Biological Process Annotations 2025

The chemical reactions and pathways involving RNA transcribed from the mitochondrial genome and occurring in the mitochondrion. (Gene Ontology, GO_0000959)

Link: http://amigo.geneontology.org/amigo/term/GO:0000959
Set type: biological process
Association: gene-biological process associations from curated gene annotations
Measurement: association by literature curation

Genes (25):
C1QBP, EARS2, ELAC2, FASTKD1, FASTKD4, FOXO3, GRSF1, MRPL12, MTERF1, MTERF2, MTERF3, MTERF4, MYG1, NSUN4, PNPT1, POLRMT, SLC25A33, SUPV3L1, TEFM, TFAM, TFB1M, TFB2M, TRMT10C, TRMT61B, TWNK
